microRNA set: C9orf37
Species: Homo sapiens
Database: miEAA, NPInter mature

microRNAs (8):
hsa-miR-1271-3p hsa-miR-182-3p hsa-miR-326 hsa-miR-330-3p hsa-miR-370-3p hsa-miR-485-3p hsa-miR-6884-5p hsa-miR-96-5p
